# PMC11165723__F3

Organism: Homo sapiens
Source: Harmonizome dataset PFOCR Pathway Figure Associations 2024
Set type: pathway
Association: protein-pathway associations extracted from figures in published literature
Measurement: association by literature curation

Journey of a generation: advances and promises in the study of primordial germ cell migration (Pathway Figure Optical Character Recognition, )

Genes (9):
CXCL12, CXCR4, KIF13B, KIT, LPP, RAC1, RHOA, ROR2, SRC

Study: PMC11165723
Link: https://pfocr.wikipathways.org/figures/PMC11165723__F3.html
